Organism: Homo sapiens
Source: Enrichr library PheWeb 2019
Set type: genes mapped to variants associated with a trait
Resource: http://pheweb.sph.umich.edu/

Genes (19):
AADAT ABCC4 ABHD4 ADPRHL1 AE000662.92 C1D CUL3 DAD1 DCUN1D2 DOCK10 DOCK2 EPM2AIP1 LRRFIP2 SDR42E1 SERPINE2 TMTC4 USP6NL ZNF212 ZNF783

Gene list: Benign neoplasm of parathyroid gland
